Transcription factor: ZNF177 (zinc finger protein 177)
Species: Homo sapiens
Database: ChEA3 tissue library, pancreas
Content: genes co-expressed with the factor in samples of this tissue

Co-expressed genes (300):
ACTL6A, ORC3, CETN3, SUV39H2, GLMN, ZNF30, MB21D2, CDC23, PPIA, NCBP2, PTTG1, FBXO5, SRSF7, TMEM81, ERCC8, RPP40, PSMA4, OIP5, STMN1, PMS1, MRPL35, CKS2, C6orf52, RPF2, MRPL15,
DDX47, NUP37, RAN, MAD2L1, PSMA2, ZNF670, RFC4, SCML2, CPSF3, GTF2H2C_2, TIMCC, EBNA1BP2, ZC3HC1, FASTKD3, HSPE1, CCNB2, TSACC, TIMM8A, AASDHPPT, SLC25A1P5, CKS1B, UBA3, PMS2P1, ALG6, PBK,
PSMA1, KNSTRN, C5orf34, PRMT3, YARS2, CCT4, TRMT61B, PMS2P10, FAM216A, NDUFV2P1, CCNB1, CDKN3, NPM1, PRDX1, SUMO2P17, C18orf54, OSGEPL1, ILF2, H2AZ1, CCDC28A-AS1, AK2, C1QBP, YY2, SIRAL1, PACC1,
BTF3L4P2, CDK7, KPNA2, GLO1, SDHB, RDM1, DENR, PSMD10, CFAP57, HAUS1, RUVBL1, RP1-27O5.3, UMPS, NAE1, CHCHD4, CENPW, GCSHP5, SNRNP40, CMC4, PPIH, RP11-38C17.1, VTA1, TRMT10C, CENPN, RP3-461F17.3,
SLC35G1, SSB, MRPL58, PDE6D, GLRX3, LRR1, G2E3, PDZD11, ATP1B3, PIMREG, CNIH4, RAMACL, MRPS9, PARPBP, BUB3, CHCHD3, PPWD1, NUP35, RP3-382I10.7, CACYBP, UPK1A, PEX3, NOP16, NME1, TOMM5,
VXN, MDH1, RP11-640N20.6, MALSU1, ATP5PO, WDR53, TFAM, C4orf46, SRP9, MRPS22, NPM1P9, PSMA3, AC083899.3, NSMCE4A, NQO1, ZMYM1, RP11-114H23.3, CCT2, RIDA, TAF9, COQ2, JPT1, AIFM1, SIRT4, GMNN,
RP11-169K16.8, RMI1, CENPQ, MSH2, ZNF887P, SLC25A5, EIF4A3, PDCD2L, EIF3M, MIS18A, RTN4IP1, TIMM23, SNX7, MTERF3, NPM1P21, PSMD4, EIF3I, AIMP2, GSPT2, NFYB, INTS13, TRIM55, TIMM21, PWP1, PCOLCE2,
COMMD2, SRRM1P2, MRPS30, SLC66A1LP, HSPE1-MOB4, SMS, NPM1P6, PPIL1, MAD2L2, RARS1, STOML2, WDR75, ZNF449, SNRPC, ATPSCKMT, YAE1, NEK2, SDHD, THOC3, PRDX3, CYB5B, RPS6P25, PHB1, CDC7, RBM8A,
ATP5F1B, ECHS1, NIFK, TPRG1, HAT1, WDCP, CNOT9, PSMA5, MTFR2, FARSB, RFC3, TPI1P1, PSMG1, NOL11, MIX23, HYLS1, TBCE, TRIM60P18, TCP1, EEF1E1P1, NDC80, CHCHD2P6, SLC16A1, VPS26A, ZNF239,
NOG, NDUFS2, RPE, SFR1, TM4SF18, BCCIP, GPS2P1, RP11-756A22.7, MRPL39, CCDC190, SNRPG, TIMM17A, SNRPD2, SF3B6, PDHA1, PSMB7, AIRIM, UTP15, RAD54B, ASF1A, COQ5, RP11-562I5.1, LRRC40, GLA, ANP32E,
RASL11A, CYCS, TMEM177, BRMS1L, RPL24P2, PPIAP31, MTCH2, CCT8, RGS20, CALM2, CDC123, MT1A, GTF2E1, DPH6, WDR12, PPAT, NIP7, PDHX, TMEM237, MND1, CENPK, ZNF235, AC022182.2, MRPL13, TIGAR,
C9orf40, XRCC4, UBE2T, PPIAP29, TXNDC9, TMA16, TAF1A, RPS7P1, BFSP1, ZNF602P, CIAO2A, NEDD1, CEP57L1, C9orf43, DCAF13, UQCRFS1P1, PBDC1, MAP3K7, LIN9, GNRH1, FSD1, ATP5MK, ARSK, HMGB3, GEMIN5
